Organism: Homo sapiens
Source: DSigDB
Evidence: Therapeutic Target Database

Inhibitor (5):
ERBB2, HTR2C, HTR2A, EGFR, HTR6

Multitarget (2):
EGFR ERBB2

Drug s (2):
- EGFR (epidermal growth factor receptor)
- ERBB2 (erb-b2 receptor tyrosine kinase 2)

Agonist (1):
HTR2C

Compound: SB 243213
